Organism: Schizosaccharomyces pombe
Source: PomBase single-locus phenotype annotations

Genes whose perturbation gives this phenotype (8):
- cdc24 (DNA replication protein Cdc24): cdc24-M38 (partial_amino_acid_deletion, Not assayed or wild type, microscopy) PMID:10888871
- cdc17 (ATP-dependent DNA replication ligase Cdc17): cdc17-K42 (amino_acid_mutation, Not assayed or wild type, microscopy) PMID:10888871
- nda2 (tubulin alpha 1): nda2-noD (amino_acid_mutation, Not assayed or wild type, microscopy) PMID:34798057
- cdc6 (DNA-directed DNA polymerase delta Cdc6): cdc6-23 (amino_acid_mutation, Not assayed or wild type, microscopy) PMID:10888871
- hos2 (class 1 histone deacetylase Hos2): hos2delta (deletion, microscopy) PMID:9781677
- cdc2 (cyclin-dependent protein kinase Cdk1/Cdc2): cdc2-N22 (amino_acid_mutation, Not assayed or wild type, microscopy) PMID:1896017
- mcp6 (horsetail movement protein Hrs1/Mcp6): mcp6delta (deletion, cell growth assay) PMID:16111942
- mcb1 (mini-chromosome maintenance complex-binding protein mcb1): mcb1-S377P (amino_acid_mutation, Not assayed or wild type, microscopy) PMID:22036784; mcb1-S465P (amino_acid_mutation, Not assayed or wild type, microscopy) PMID:22036784

Further genes annotated to more specific terms (121):
slp1, dam1, sfr1, mei4, cut7, fbh1, ase1, taz1, num1, ark1, pol1, eme1, puc1, mfr1, rik1, mde4, mmi1, fta2, bub3, fkh2, bqt2, alp14, kms1, dhc1, hop1,
ssb1, rad21, cdc25, bqt1, mat2-Pi, sgo2, mes1, sgo1, ssm4, klp5, rec25, pat1, atg7, akr1, moa1, mcp7, cnp3, mei2, meu14, hta1, rec27, cuf2, rdh54, gtb1, bqt4,
phx1, spo6, hta2, seb1, rad3, srw1, mrc1, mto1, cdc20, tfs1, chk1, pds5, cdc31, skp1, rec24, rec11, nup132, rec12, omt3, pcf11, shk2, cds1, atg1, cut1, ste13,
spc7, tht1, rna15, dcc1, cdc1, pik3, bqt3, mek1, eso1, mis12, sme2, ubi4, iss10, rhn1, spo20, psm3, atg14, mal3, dlc1, swi6, rec10, bub1, meu13, cnp1, mus81,
fml1, sey1, dis1, ctf1, cdc22, rec7, mde2, ctf8, cdc10, mph1, pht1, rap1, cdc13, dli1, rec8, pab2, dus3, csm1, klp6, par1, mad2

Phenotype: abnormal meiosis
A cellular process phenotype in which meiosis is abnormal. Meiosis refers specifically to the nuclear division phases of a meiotic cell cycle.
Identifier: FYPO:0000051
Synonyms: abnormal meiotic nuclear division; meiosis defects
Parent terms: is a abnormal meiotic cell cycle process
Child terms with annotated genes: abnormal meiotic chromosome segregation (75); abnormal meiotic telomere clustering (10); abolished meiosis (18); delayed onset of meiosis (2); premature meiosis (4); abnormal meiotic spindle assembly (4); third meiotic division (2); abnormal homologous chromosome pairing (15); meiotic cell cycle in zygote with unfused nuclei (3); premature meiosis I (7); decreased duration of meiotic prophase I (3); abnormal homologous chromosome segregation (33); increased duration of meiotic prophase I (5); delayed onset of meiosis I (6); delayed onset of meiosis II (3); abnormal meiotic sister chromatid segregation (27); meiotic spindle collapse (3)
